Organism: Homo sapiens
Source: ChEA3 tissue library, prostate
Content: genes co-expressed with the factor in samples of this tissue

Co-expressed genes (300):
LRRC74B, GIPR, ZC3H12D, AP4S1, CTCFL, TTC34, IL12RB1, CFAP221, SLC1A6, MYO15A, CTC-281F24.3, TMEM213, SLC7A14, NIBAN3, PRDM7, PDE6A, OLA1P3, TRIM73, RP11-454F8.2, RPH3A, CCDC30, DRC8, LIN28A, SCRG1, KCNA7,
RP11-386I23.1, GALR1, RGR, TMC2, ZNF660, ITK, MEFV, FBXW12, AC156455.2, IGFL4, OPRM1, ASPA, ZNF200, C12orf60, KIF6, PPP5D1P, TMEM106A, AC007326.1, TMEM266, TMEM78, AMN1, USHBP1, RP5-1000K24.2, RP11-229P13.2, FOXL2NB,
RP11-111M22.2, RP11-74M13.4, CACNG8, ZBTB8B, RHD, RP11-455G16.1, C5AR2, NUGGC, SLC14A2, CHRM5, AC005086.2, EFCAB5, TAC4, AL023806.1, MORN3, RP5-1063M23.3, FBXL2, SPATA6L, TCF23, NPAP1, AGO3, ZNF619, CYP27C1, POLN, TMEM236,
SLFN12L, NOS1, SANBR, IZUMO1, SLC24A4, FAM106A, KIR3DX1, CTD-2554C21.2, EFCAB6, RP11-44F14.1, ATCAY, NANOG, AL596220.1, ADH4, KLHL6, HINFP, SPATA17, GLIPR1L2, ZNF713, HCAR1, UBXN2A, SLC52A1, PINLYP, CHST6, AC008914.1,
PRDM5, SHC4, CD3G, ZNF670-ZNF695, CCL28, RP11-307A17.2, KLF8, OPRD1, CFAP97D1, RNF115, ANKLE1, TNFRSF9, GADL1, KIAA2012, AC000367.1, ZNF225, CSF2RA, POC1B, AL049794.1, AL365202.1, TCEANC2, ZNF540, AC079753.4, CAPS2, TNIP3,
POU5F2, SCN3B, QPRT, ACSM2B, ALG14, NECTIN4-AS1, ZNF283, CHP2, ANKS4B, LINC02898, ABCB5, CASP10, HUNK, ZNF555, HELB, SAG, RNF125, MACROD2, GRM6, SHE, C12orf76, MYCBPAP, YWHAQP5, ZNF835, C4BPB,
LRMDA, ABRAXAS1, RAD51D, RABGAP1L, SLC4A8, ABCA9, RP11-551L14.4, RPS20P22, CTD-2311M21.2, CYB5R5, ZNF101, LAX1, RP11-9J18.1, AP3B2, KCNAB3, ASB18, TRMT9B, IDO2, TPH2, TESPA1, ACOT11, ALG11, MCF2L2, ZNF891, ZNF843,
GABPB2, ZNF774, RGMA, STRC, UPB1, MRPS17P1, TM2D1, INO80C, ARL10, PCDHA4, SCN1A, TUT4, HYKK, CA5A, LRRC2, RP11-169L17.3, ZNF333, WHAMMP2, P2RX5-TAX1BP3, RHOH, PGBD4, CCR4, PTCHD1, PDZD7, RP11-58E21.1,
AKR1B15, WTIP, TLCD2, TEX35, F2RL2, TMEM116, RPS6KA5, MYOM3, ZNF347, OR7D2, SPN, MTO1, FAM227A, ZNF527, HECW2, CRX, HTRA4, TSPAN10, KCNE1, C2orf81, ACKR2, ZNF383, RPL21P135, ALPK1, GPR155,
SFXN5, SYT2, TTC7B, LY9, DET1, GTF2IP7, TEX9, NPFFR1, ZNF850, RYR3, ATP6V0A2, FBXO24, AC010886.2, KCNJ5, TMPRSS11B, GPALPP1, FGGY, ANKS3, PGBD2, NTRK3, CACNB4, ODF2L, CYB5R4, WHAMMP3, ASB4,
SLC35E3, PTGES3L, GPR137C, ZNF250, TRABD2A, RP11-568K15.1, C2orf92, CDC20B, GYG2P1, SLC19A3, PTPN7, CDKL1, AC008072.1, GPLD1, MAGI2, KCNV1, PATE4, KLRD1, CATSPERG, DELEC1, ZNF208, IGSF5, CRYBB2P1, C3orf62, CACNA1A,
GSG1, SLC27A5, LCN15, SMG1P7, TSSC2, SSTR2, KCNC4, NR5A2, ACBD7, LRRD1, MAS1, ADGRE2, RP11-484L7.2, SCGB2B2, ACSF3, ZNF519, PCDHGA8, RSRP1, ZNF667, TIPE1, C8orf34, SCHIP1, SHANK1, PKD1L2, ZDHHC15

Transcription factor: ZFP42 (ZFP42 zinc finger protein)
